Organism: Xenopus laevis
Source: Gene Ontology annotations
Aspect: molecular function
Evidence codes: IEA electronic annotation

Genes annotated directly (2):
- stim1.L (stromal interaction molecule 1 L homeolog): enables, IEA
- stim2.S (stromal interaction molecule 2 S homeolog): enables, IEA

Further genes annotated to more specific terms (1):
- fkbp1a.L (FKBP prolyl isomerase 1A L homeolog)

GO term: calcium channel regulator activity
Modulates the activity of a calcium channel.
Identifier: GO:0005246
Parent terms: is a ion channel regulator activity
Child terms with annotated genes: calcium channel inhibitor activity (1)
